Organism: Homo sapiens
Source: DGIdb

Targets (4):
- SLC22A7 (solute carrier family 22 member 7): DTC
- KRAS (KRas proto-oncogene, GTPase): inhibitor; ChEMBL
- ABCB11 (ATP binding cassette subfamily B member 11): DTC
- SLC22A6 (solute carrier family 22 member 6): DTC

Compound: GS-9256
